GO term: oxidative photosynthetic carbon pathway
Species: Arabidopsis thaliana
Database: Gene Ontology annotations
Description: The reactions of the C2 pathway bring about the metabolic conversion of two molecules of 2-phosphoglycolate to one molecule of 3-phosphoglycerate, which can be used by the C3 cycle, and one molecule of carbon dioxide (CO2).
Identifier: GO:0009854
Parent terms: is a metabolic compound salvage; part of photorespiration
Aspect: biological process
Evidence codes: IEA electronic annotation; IMP mutant phenotype

Genes annotated directly (2):
- AT1G79870 (D-isomer specific 2-hydroxyacid dehydrogenase family protein): involved in, IMP PMID:18952776
- HPR (hydroxypyruvate reductase): involved in, IMP PMID:18952776; IEA

Genes annotated directly: involved in, IEA (4):
- GOX1 (Aldolase-type TIM barrel family protein)
- AT1G80380 (P-loop containing nucleoside triphosphate hydrolases superfamily protein)
- GOX3 (Aldolase-type TIM barrel family protein)
- GOX2 (Aldolase-type TIM barrel family protein)
